Limited interphalangeal movement
Homo sapiens, Human Phenotype Ontology gene annotations

Identifier: HP:0006064
Synonyms: Limited movement of hinge joints
Parent terms: is a Limitation of joint mobility; is a Abnormal phalangeal joint morphology of the hand

Genes with this phenotype in their diseases (3):
- GDAP1 (ganglioside induced differentiation associated protein 1): Charcot-Marie-Tooth disease type 4A (ORPHA:99948, frequent)
- SALL4 (spalt like transcription factor 4): IVIC syndrome (OMIM:147750)
- FGF9 (fibroblast growth factor 9): multiple synostoses syndrome 3 (OMIM:612961)
